Therapeutic Target Database, clinical trial target

Drugs by highest clinical status
Phase 1/2: QR1123

Function: Photoreceptor required for image-forming vision at low light intensity (PubMed:8107847, PubMed:7846071). Required for photoreceptor cell viability after birth (PubMed:2215617, PubMed:12566452). Light-induced isomerization of the chromophore 11-cis-retinal to all-trans-retinal triggers a conformational change that activates signaling via G-proteins (PubMed:8107847, PubMed:28524165, PubMed:26200343, PubMed:28753425). Subsequent receptor phosphorylation mediates displacement of the bound G-protein alpha subunit by the arrestin SAG and terminates signaling (PubMed:28524165, PubMed:26200343). {ECO:0000269|PubMed:12566452, ECO:0000269|PubMed:2215617, ECO:0000269|PubMed:26200343, ECO:0000269|PubMed:28753425, ECO:0000269|PubMed:7846071, ECO:0000269|PubMed:8107847, ECO:0000305|PubMed:28524165}.
Class: mRNA target
Synonyms: Opsin-2
Gene: RHO
Target: Rhodopsin P23H mutant messenger RNA (RHO P23H mRNA)
